Organism: Rattus norvegicus
Source: Reactome, Enrichment Map gene sets
Note: members projected from human orthologs

Genes (4):
- Asf1a (anti-silencing function 1A histone chaperone)
- Cabin1 (calcineurin binding protein 1)
- Hira (histone cell cycle regulator)
- Ubn1 (ubinuclein 1)

Pathway: Formation of Senescence-Associated Heterochromatin Foci (SAHF)
Identifier: R-RNO-2559584.1
